Set: MP_INCREASED_ANXIETY_RELATED_RESPONSE
Species: Mus musculus
Database: MSigDB 2026.2.Mm, Mammalian Phenotype Ontology
Description: when compared to controls, subjects exhibit more responses thought to be indicative of anxiety in behavioral tests
Exact source: MP:0001363

Members (325):
Pus1, Cnot3, Slc6a2, Dlgap3, Cyp19a1, Tardbp, Fosb, Bltp1, Tnnc1, Shank3, Cmya5, Scn1a, Lypd1, Tent5a, Rnf103, Kcnt1, Nlgn2, Enpp1, Htr1a, Rnf180, Srr, Crtc1, Ncoa7, Hdac4, Pdxp,
Hdc, Tnf, Rnf13, Scyl1, Dcdc2a, Grn, Grin3b, Gpr26, Sppl3, Hcn1, Drg2, Supt16, Snx15, Dync1li1, Atf7, Gpr19, Adora2a, Adnp, Wfs1, Tmem35a, Slc17a7, Efna5, Ehmt1, Gtf2ird1, Lrrc7,
Nt5dc1, Tafa3, Csmd3, Ins2, Ntrk2, Vcp, Fshr, Atp1a1, Lrrc17, Slitrk5, Ntan1, Sv2c, Il6, Igf2bp1, Clptm1, Lgals1, Ids, Ctns, Dhdds, Trex1, Skap2, Nos1, Snap25, Nr1d2, Cnr1,
Baiap3, Atp1a2, Fmr1, Kcnc2, Arhgef9, Neurod2, Dclk3, Prss12, Ophn1, Elfn2, Map6, Dlg4, Als2, Gria4, Ttc12, Fabp7, Mdk, Hsd17b4, Mas1, Hnrnph2, Rhobtb2, Cbarp, Shank2, Npas4, Fyn,
Acvr2a, Gnao1, Discn, Gria1, Slitrk1, Gnrh1, Rgs2, Kptn, Kif13a, Nacc1, Snhg14, Slc6a3, Smc3, Atp13a3, Arid1b, Fuca1, Krtap9-3, Tafa2, Emc10, Tm2d3, Npy, Nsf, Slc2a3, Rai1, Gabrd,
Kmo, Csmd1, Mir592, Myo7a, Foxg1, Crem, Npepps, Nrxn2, Epm2aip1, Lrrc4b, Ccdc198, Msantd2, Cacna1e, L1cam, Chrna4, Rnf10, Nexmif, Apoe, Crhbp, Dnajc30, Qrfp, Gjb6, Tmod2, Cdkl1, S100a10,
Kcnj11, Hnrnpd, Lrrtm1, Prkn, Ank3, Hoxc13, Arv1, Bmp6, Nlgn3, Gal3st1, Fgf23, Crhr2, Urb1, Zfp462, Trip13, Col6a5, Gabbr1, Ncbp2, Rims3, Tbx1, Syce1, B4galt5, Drd1, Camk2a, Dnajb2,
Fcgr3, Mc2r, Nrap, Mras, Gtf2i, Sstr2, Trhr, Cpe, Fhip1b, Htr4, Thra, Efr3b, Tmem43, Atp7b, Sipa1l1, Src, Gatad2b, Penk, Gabrb3, Susd4, Pqbp1, Nps, Comt, Arx, Gbx1,
Lepr, Gpr75, Atg2b, Son, Lzts1, Lrp5, Slc12a5, Ddc, Rsph9, Iqsec2, Gabrg2, Nos3, Tcf20, Oprd1, Eef1d, Tbr1, Slitrk2, Vim, Trpc4ap, Hgsnat, Disc1, Chmp2b, Tph2, Cacna1c, Rnf187,
Pitx3, Mecp2, Stxbp1, Cadps2, Sez6l, Gabra2, St3gal4, Shank1, Cckbr, Txndc11, Gad2, Mrps5, Chd8, Cpeb3, Dao, Fnip1, Ulk2, Ccdc141, Bbs4, Akap11, Slc25a12, Ppara, mt-Atp8, Cttnbp2, Folh1,
Epc2, mt-Nd6, Scn8a, Slc18a2, Lnpep, Spred1, Ttbk1, Pdlim4, Trpm2, Kif4, Trim46, Atp1a3, Adarb2, Dixdc1, Plaur, Atat1, Kcnip3, Miga2, Ucn, Lrrn1, Mpst, Ppargc1a, Naglu, Trappc9, Mapt,
Alk, Septin14, Fev, Ptma, Nenf, Ric8a, Adora1, Pianp, Prdm8, Prg4, Csf1r, Eif4a2, Tpgs2, Plau, Arid4b, Bdnf, Lpgat1, Rab10, Gabbr2, Kcnh5, Dpp9, Ftsj1, Htt, App, Galr3,
Esr2, Fgfbp3, Anxa11, Abi3bp, Zmym2, Chd6, Wwox, Sgce, Dlk2, Cer1, Rasd2, Gpr156, Nab2, Fkbp5, Slc6a4, Hrh3, Grm8, Car1, Idua, Art1, Myg1, Capza2, Cplx2, Tmem74, Mov10
